NICARDIPINE HYDROCHLORIDE
Homo sapiens, DGIdb

Targets (9):
- AR (androgen receptor): DTC
- CACNA1C (calcium voltage-gated channel subunit alpha1 C): blocker; ChEMBL
- CACNA1D (calcium voltage-gated channel subunit alpha1 D): blocker; ChEMBL
- CACNA1F (calcium voltage-gated channel subunit alpha1 F): blocker; ChEMBL
- CACNA1S (calcium voltage-gated channel subunit alpha1 S): blocker; ChEMBL
- CYP3A4 (cytochrome P450 family 3 subfamily A member 4): DTC
- EHMT2 (euchromatic histone lysine methyltransferase 2): DTC
- KCNH2 (potassium voltage-gated channel subfamily H member 2): DTC
- MPHOSPH8 (M-phase phosphoprotein 8): DTC
